Organism: Rattus norvegicus
Source: Gene Ontology annotations
Aspect: biological process
Evidence codes: IBA biological aspect of ancestor; IEA electronic annotation; ISO sequence orthology; ISS sequence or structural similarity

Genes annotated directly (3):
- Xxylt1 (xyloside xylosyltransferase 1): involved in, IBA; IEA; ISO
- Pomgnt1 (protein O-linked mannose N-acetylglucosaminyltransferase 1 (beta 1,2-)): involved in, ISS; IBA; ISO
- Galnt14 (polypeptide N-acetylgalactosaminyltransferase 14): involved in, IEA

Genes annotated directly: involved in, ISO (5):
Galnt10, Galnt13, Galnt3, Galnt4, Gcnt1

Genes annotated directly: involved in, IEA; ISO (6):
Galnt16, Galnt18, Galnt1, Galnt6, Galnt2, Galntl6

GO term: protein O-linked glycosylation via N-acetylgalactosamine
A glycoprotein biosynthetic process starting with the covalent linkage of an N-acetyl-galactosamine via an alpha-glycosidic bond to the oxygen atom of a serine or threonine side chain in a protein, which can be further elongated with the sequential addition of sugar units resulting in the formation of a protein O-linked glycan.
Identifier: GO:0016266
Synonyms: core O-glycan biosynthetic process; O-glycan processing; protein O-linked glycosylation via N-acetyl-galactosamine
Parent terms: is a protein O-linked glycosylation
